# MP_ABNORMAL_ENTERIC_NEURAL_CREST_CELL_MORPHOLOGY

Organism: Mus musculus
Source: MSigDB 2026.2.Mm, Mammalian Phenotype Ontology

any structural anomaly of the neural crest cells that arise predominantly from the vagal region of the neural tube (vagal neural crest), adjacent to somites 1-7 and migrate rostro-caudally along the gastrointestinal tract to form two ganglionated plexuses of neurons and glial cells that comprise the enteric nervous system (ENS); a smaller proportion of ENCCs come from the sacral neural crest, caudal to somite 28, and migrate caudo-rostrally to colonize the distal gut; neural crest cells are termed enteric neural crest-derived cells upon entering the foregut at E9-9.5 in mice (after 4 weeks gestation in humans)

Members (5):
- Kifbp (kinesin family binding protein)
- Phox2b (paired-like homeobox 2b)
- Ret (ret proto-oncogene)
- Sox10 (SRY (sex determining region Y)-box 10)
- Zic2 (zinc finger protein of the cerebellum 2)

Exact source: MP:0013001
